FOXA1
Homo sapiens, miEAA, TransmiR Transcription factors precursor

microRNAs (1234):
hsa-let-7a-2, hsa-let-7a-3, hsa-let-7b, hsa-let-7c, hsa-let-7d, hsa-let-7i, hsa-mir-1-2, hsa-mir-100, hsa-mir-101-1, hsa-mir-101-2, hsa-mir-10392, hsa-mir-10393, hsa-mir-10394, hsa-mir-10395, hsa-mir-10396a, hsa-mir-10397, hsa-mir-10398, hsa-mir-10399, hsa-mir-103a-1, hsa-mir-103a-2, hsa-mir-103b-2, hsa-mir-10400, hsa-mir-10523, hsa-mir-10526, hsa-mir-106a,
hsa-mir-106b, hsa-mir-107, hsa-mir-10a, hsa-mir-11181, hsa-mir-11399, hsa-mir-11401, hsa-mir-1178, hsa-mir-1180, hsa-mir-1183, hsa-mir-1184-1, hsa-mir-1184-2, hsa-mir-1184-3, hsa-mir-1185-1, hsa-mir-1185-2, hsa-mir-1200, hsa-mir-1202, hsa-mir-1203, hsa-mir-1204, hsa-mir-1205, hsa-mir-1206, hsa-mir-1207, hsa-mir-1208, hsa-mir-12114, hsa-mir-12115, hsa-mir-12116,
hsa-mir-12117, hsa-mir-12118, hsa-mir-12119, hsa-mir-12120, hsa-mir-12121, hsa-mir-12122, hsa-mir-12126, hsa-mir-12127, hsa-mir-12130, hsa-mir-12132, hsa-mir-12133, hsa-mir-12135, hsa-mir-12136, hsa-mir-122, hsa-mir-1224, hsa-mir-1225, hsa-mir-1226, hsa-mir-1227, hsa-mir-1228, hsa-mir-1231, hsa-mir-1233-1, hsa-mir-1233-2, hsa-mir-1234, hsa-mir-1236, hsa-mir-1238,
hsa-mir-1244-1, hsa-mir-1244-3, hsa-mir-1245a, hsa-mir-1246, hsa-mir-1248, hsa-mir-1249, hsa-mir-1251, hsa-mir-1252, hsa-mir-1255a, hsa-mir-1255b-2, hsa-mir-1256, hsa-mir-1257, hsa-mir-125b-1, hsa-mir-125b-2, hsa-mir-1260b, hsa-mir-1262, hsa-mir-1266, hsa-mir-1267, hsa-mir-1268b, hsa-mir-1269a, hsa-mir-1271, hsa-mir-1273c, hsa-mir-1275, hsa-mir-1277, hsa-mir-1278,
hsa-mir-1279, hsa-mir-128-1, hsa-mir-1281, hsa-mir-1282, hsa-mir-1284, hsa-mir-1285-1, hsa-mir-1287, hsa-mir-1288, hsa-mir-1289-1, hsa-mir-1290, hsa-mir-1291, hsa-mir-1292, hsa-mir-1293, hsa-mir-1294, hsa-mir-1296, hsa-mir-1301, hsa-mir-1302-10, hsa-mir-1302-11, hsa-mir-1302-2, hsa-mir-1302-3, hsa-mir-1302-4, hsa-mir-1302-5, hsa-mir-1302-6, hsa-mir-1302-8, hsa-mir-1302-9,
hsa-mir-1303, hsa-mir-1304, hsa-mir-1306, hsa-mir-1307, hsa-mir-130a, hsa-mir-130b, hsa-mir-1322, hsa-mir-133a-1, hsa-mir-134, hsa-mir-1343, hsa-mir-137, hsa-mir-138-1, hsa-mir-139, hsa-mir-140, hsa-mir-141, hsa-mir-142, hsa-mir-143, hsa-mir-145, hsa-mir-1469, hsa-mir-146a, hsa-mir-146b, hsa-mir-1471, hsa-mir-147b, hsa-mir-148a, hsa-mir-148b,
hsa-mir-150, hsa-mir-151a, hsa-mir-153-1, hsa-mir-153-2, hsa-mir-1537, hsa-mir-1538, hsa-mir-1539, hsa-mir-155, hsa-mir-1587, hsa-mir-15a, hsa-mir-15b, hsa-mir-16-1, hsa-mir-16-2, hsa-mir-17, hsa-mir-181a-1, hsa-mir-181a-2, hsa-mir-181b-1, hsa-mir-181b-2, hsa-mir-181c, hsa-mir-181d, hsa-mir-1825, hsa-mir-184, hsa-mir-1843, hsa-mir-185, hsa-mir-186,
hsa-mir-188, hsa-mir-18a, hsa-mir-18b, hsa-mir-1908, hsa-mir-1909, hsa-mir-190a, hsa-mir-190b, hsa-mir-191, hsa-mir-1910, hsa-mir-1913, hsa-mir-1914, hsa-mir-1915, hsa-mir-192, hsa-mir-193a, hsa-mir-194-1, hsa-mir-194-2, hsa-mir-196a-2, hsa-mir-196b, hsa-mir-1976, hsa-mir-199a-1, hsa-mir-19a, hsa-mir-19b-1, hsa-mir-19b-2, hsa-mir-200a, hsa-mir-200b,
hsa-mir-200c, hsa-mir-2052, hsa-mir-2053, hsa-mir-20a, hsa-mir-20b, hsa-mir-21, hsa-mir-211, hsa-mir-2110, hsa-mir-2115, hsa-mir-2116, hsa-mir-2117, hsa-mir-214, hsa-mir-215, hsa-mir-216a, hsa-mir-216b, hsa-mir-217, hsa-mir-218-1, hsa-mir-219a-1, hsa-mir-22, hsa-mir-224, hsa-mir-2276, hsa-mir-2277, hsa-mir-2278, hsa-mir-2355, hsa-mir-23a,
hsa-mir-23b, hsa-mir-23c, hsa-mir-24-1, hsa-mir-24-2, hsa-mir-2467, hsa-mir-25, hsa-mir-2681, hsa-mir-2682, hsa-mir-26a-1, hsa-mir-26a-2, hsa-mir-26b, hsa-mir-27a, hsa-mir-27b, hsa-mir-28, hsa-mir-2861, hsa-mir-2909, hsa-mir-296, hsa-mir-298, hsa-mir-29a, hsa-mir-29b-1, hsa-mir-29b-2, hsa-mir-29c, hsa-mir-301a, hsa-mir-301b, hsa-mir-302a,
hsa-mir-302b, hsa-mir-302c, hsa-mir-302d, hsa-mir-302e, hsa-mir-3064, hsa-mir-30a, hsa-mir-30b, hsa-mir-30c-1, hsa-mir-30c-2, hsa-mir-30d, hsa-mir-30e, hsa-mir-3115, hsa-mir-3116-1, hsa-mir-3117, hsa-mir-3119-2, hsa-mir-3120, hsa-mir-3121, hsa-mir-3122, hsa-mir-3124, hsa-mir-3125, hsa-mir-3126, hsa-mir-3128, hsa-mir-3129, hsa-mir-3130-2, hsa-mir-3131,
hsa-mir-3133, hsa-mir-3134, hsa-mir-3136, hsa-mir-3137, hsa-mir-3138, hsa-mir-3139, hsa-mir-3140, hsa-mir-3141, hsa-mir-3142, hsa-mir-3143, hsa-mir-3145, hsa-mir-3146, hsa-mir-3148, hsa-mir-3150a, hsa-mir-3150b, hsa-mir-3151, hsa-mir-3152, hsa-mir-3155a, hsa-mir-3156-2, hsa-mir-3156-3, hsa-mir-3157, hsa-mir-3158-1, hsa-mir-3159, hsa-mir-3160-1, hsa-mir-3160-2,
hsa-mir-3161, hsa-mir-3162, hsa-mir-3163, hsa-mir-3164, hsa-mir-3165, hsa-mir-3167, hsa-mir-3168, hsa-mir-3170, hsa-mir-3171, hsa-mir-3173, hsa-mir-3174, hsa-mir-3175, hsa-mir-3177, hsa-mir-3178, hsa-mir-3179-1, hsa-mir-3179-4, hsa-mir-3180-1, hsa-mir-3180-2, hsa-mir-3180-3, hsa-mir-3180-4, hsa-mir-3180-5, hsa-mir-3181, hsa-mir-3182, hsa-mir-3183, hsa-mir-3184,
hsa-mir-3188, hsa-mir-3189, hsa-mir-3191, hsa-mir-3192, hsa-mir-3193, hsa-mir-3194, hsa-mir-3196, hsa-mir-3197, hsa-mir-3198-1, hsa-mir-3198-2, hsa-mir-3199-2, hsa-mir-32, hsa-mir-3200, hsa-mir-3202-1, hsa-mir-3202-2, hsa-mir-320a, hsa-mir-320b-1, hsa-mir-320b-2, hsa-mir-320c-1, hsa-mir-320e, hsa-mir-323b, hsa-mir-324, hsa-mir-325, hsa-mir-326, hsa-mir-330,
hsa-mir-335, hsa-mir-339, hsa-mir-33a, hsa-mir-33b, hsa-mir-340, hsa-mir-342, hsa-mir-34a, hsa-mir-34b, hsa-mir-34c, hsa-mir-3605, hsa-mir-3606, hsa-mir-361, hsa-mir-3610, hsa-mir-3611, hsa-mir-3613, hsa-mir-3614, hsa-mir-3615, hsa-mir-3618, hsa-mir-3619, hsa-mir-362, hsa-mir-3620, hsa-mir-3621, hsa-mir-3622a, hsa-mir-3622b, hsa-mir-363,
hsa-mir-3646, hsa-mir-3648-2, hsa-mir-3649, hsa-mir-3650, hsa-mir-3651, hsa-mir-3652, hsa-mir-3654, hsa-mir-3655, hsa-mir-3657, hsa-mir-3658, hsa-mir-3659, hsa-mir-365a, hsa-mir-365b, hsa-mir-3660, hsa-mir-3661, hsa-mir-3662, hsa-mir-3664, hsa-mir-3665, hsa-mir-3666, hsa-mir-3668, hsa-mir-367, hsa-mir-3671, hsa-mir-3677, hsa-mir-3678, hsa-mir-3679,
hsa-mir-3680-1, hsa-mir-3680-2, hsa-mir-3682, hsa-mir-3684, hsa-mir-3686, hsa-mir-3688-2, hsa-mir-3689a, hsa-mir-3689b, hsa-mir-3689c, hsa-mir-3689d-1, hsa-mir-3689d-2, hsa-mir-3689e, hsa-mir-3689f, hsa-mir-3691, hsa-mir-3692, hsa-mir-370, hsa-mir-3714, hsa-mir-374a, hsa-mir-374b, hsa-mir-375, hsa-mir-378a, hsa-mir-378b, hsa-mir-378d-2, hsa-mir-378e, hsa-mir-378h,
hsa-mir-378j, hsa-mir-381, hsa-mir-382, hsa-mir-383, hsa-mir-384, hsa-mir-3909, hsa-mir-3911, hsa-mir-3912, hsa-mir-3913-1, hsa-mir-3913-2, hsa-mir-3915, hsa-mir-3916, hsa-mir-3917, hsa-mir-3919, hsa-mir-3920, hsa-mir-3921, hsa-mir-3922, hsa-mir-3925, hsa-mir-3926-1, hsa-mir-3926-2, hsa-mir-3928, hsa-mir-3929, hsa-mir-3934, hsa-mir-3935, hsa-mir-3936,
hsa-mir-3938, hsa-mir-3939, hsa-mir-3941, hsa-mir-3942, hsa-mir-3943, hsa-mir-3944, hsa-mir-3960, hsa-mir-3973, hsa-mir-3975, hsa-mir-3978, hsa-mir-421, hsa-mir-423, hsa-mir-425, hsa-mir-4251, hsa-mir-4252, hsa-mir-4256, hsa-mir-4258, hsa-mir-4259, hsa-mir-4260, hsa-mir-4263, hsa-mir-4264, hsa-mir-4267, hsa-mir-4269, hsa-mir-4275, hsa-mir-4276,
hsa-mir-4277, hsa-mir-4278, hsa-mir-4280, hsa-mir-4281, hsa-mir-4282, hsa-mir-4284, hsa-mir-4287, hsa-mir-429, hsa-mir-4290, hsa-mir-4292, hsa-mir-4295, hsa-mir-4296, hsa-mir-4297, hsa-mir-4299, hsa-mir-4300, hsa-mir-4301, hsa-mir-4304, hsa-mir-4306, hsa-mir-4307, hsa-mir-4308, hsa-mir-4311, hsa-mir-4312, hsa-mir-4313, hsa-mir-4315-1, hsa-mir-4315-2,
hsa-mir-4317, hsa-mir-4319, hsa-mir-4320, hsa-mir-4326, hsa-mir-4328, hsa-mir-4329, hsa-mir-4420, hsa-mir-4421, hsa-mir-4422, hsa-mir-4424, hsa-mir-4427, hsa-mir-4428, hsa-mir-4432, hsa-mir-4434, hsa-mir-4435-1, hsa-mir-4435-2, hsa-mir-4436a, hsa-mir-4436b-1, hsa-mir-4437, hsa-mir-4438, hsa-mir-4440, hsa-mir-4441, hsa-mir-4442, hsa-mir-4444-1, hsa-mir-4444-2,
hsa-mir-4446, hsa-mir-4447, hsa-mir-4448, hsa-mir-4449, hsa-mir-4450, hsa-mir-4451, hsa-mir-4453, hsa-mir-4455, hsa-mir-4457, hsa-mir-4458, hsa-mir-4463, hsa-mir-4466, hsa-mir-4470, hsa-mir-4471, hsa-mir-4472-1, hsa-mir-4472-2, hsa-mir-4473, hsa-mir-4474, hsa-mir-4476, hsa-mir-4477a, hsa-mir-4477b, hsa-mir-4478, hsa-mir-4479, hsa-mir-4480, hsa-mir-4482,
hsa-mir-4485, hsa-mir-4489, hsa-mir-4495, hsa-mir-4498, hsa-mir-4499, hsa-mir-449a, hsa-mir-449b, hsa-mir-449c, hsa-mir-4500, hsa-mir-4501, hsa-mir-4503, hsa-mir-4504, hsa-mir-4505, hsa-mir-4506, hsa-mir-4511, hsa-mir-4512, hsa-mir-4515, hsa-mir-4517, hsa-mir-4519, hsa-mir-452, hsa-mir-4522, hsa-mir-4523, hsa-mir-4524a, hsa-mir-4524b, hsa-mir-4525,
hsa-mir-4526, hsa-mir-4528, hsa-mir-4529, hsa-mir-4530, hsa-mir-4531, hsa-mir-4534, hsa-mir-4536-1, hsa-mir-4536-2, hsa-mir-454, hsa-mir-4540, hsa-mir-4633, hsa-mir-4634, hsa-mir-4637, hsa-mir-4638, hsa-mir-4639, hsa-mir-4640, hsa-mir-4642, hsa-mir-4644, hsa-mir-4646, hsa-mir-4648, hsa-mir-4649, hsa-mir-4650-2, hsa-mir-4651, hsa-mir-4653, hsa-mir-4654,
hsa-mir-4655, hsa-mir-4657, hsa-mir-4658, hsa-mir-4659a, hsa-mir-4659b, hsa-mir-466, hsa-mir-4660, hsa-mir-4661, hsa-mir-4664, hsa-mir-4665, hsa-mir-4666a, hsa-mir-4666b, hsa-mir-4667, hsa-mir-4668, hsa-mir-4669, hsa-mir-4672, hsa-mir-4673, hsa-mir-4674, hsa-mir-4676, hsa-mir-4677, hsa-mir-4678, hsa-mir-4680, hsa-mir-4683, hsa-mir-4684, hsa-mir-4685,
hsa-mir-4686, hsa-mir-4687, hsa-mir-4688, hsa-mir-4690, hsa-mir-4691, hsa-mir-4692, hsa-mir-4695, hsa-mir-4696, hsa-mir-4698, hsa-mir-4699, hsa-mir-4700, hsa-mir-4703, hsa-mir-4705, hsa-mir-4706, hsa-mir-4707, hsa-mir-4708, hsa-mir-4709, hsa-mir-4710, hsa-mir-4713, hsa-mir-4714, hsa-mir-4716, hsa-mir-4718, hsa-mir-4719, hsa-mir-4720, hsa-mir-4721,
hsa-mir-4722, hsa-mir-4723, hsa-mir-4724, hsa-mir-4725, hsa-mir-4726, hsa-mir-4727, hsa-mir-4728, hsa-mir-4729, hsa-mir-4730, hsa-mir-4731, hsa-mir-4734, hsa-mir-4735, hsa-mir-4736, hsa-mir-4738, hsa-mir-4739, hsa-mir-4741, hsa-mir-4742, hsa-mir-4744, hsa-mir-4745, hsa-mir-4747, hsa-mir-4748, hsa-mir-4749, hsa-mir-4750, hsa-mir-4751, hsa-mir-4753,
hsa-mir-4754, hsa-mir-4755, hsa-mir-4756, hsa-mir-4757, hsa-mir-4759, hsa-mir-4760, hsa-mir-4761, hsa-mir-4762, hsa-mir-4763, hsa-mir-4764, hsa-mir-4765, hsa-mir-4766, hsa-mir-4767, hsa-mir-4769, hsa-mir-4770, hsa-mir-4771-2, hsa-mir-4772, hsa-mir-4774, hsa-mir-4775, hsa-mir-4776-1, hsa-mir-4777, hsa-mir-4779, hsa-mir-4781, hsa-mir-4782, hsa-mir-4784,
hsa-mir-4785, hsa-mir-4786, hsa-mir-4787, hsa-mir-4788, hsa-mir-4789, hsa-mir-4790, hsa-mir-4793, hsa-mir-4794, hsa-mir-4795, hsa-mir-4796, hsa-mir-4797, hsa-mir-4799, hsa-mir-4800, hsa-mir-4802, hsa-mir-4803, hsa-mir-4804, hsa-mir-483, hsa-mir-484, hsa-mir-485, hsa-mir-486-1, hsa-mir-487a, hsa-mir-487b, hsa-mir-489, hsa-mir-490, hsa-mir-491,
hsa-mir-492, hsa-mir-495, hsa-mir-4999, hsa-mir-499a, hsa-mir-5000, hsa-mir-5001, hsa-mir-5002, hsa-mir-5003, hsa-mir-5004, hsa-mir-5006, hsa-mir-5009, hsa-mir-500a, hsa-mir-500b, hsa-mir-501, hsa-mir-5010, hsa-mir-5011, hsa-mir-502, hsa-mir-504, hsa-mir-5047, hsa-mir-5087, hsa-mir-5088, hsa-mir-5089, hsa-mir-5091, hsa-mir-5093, hsa-mir-5094,
hsa-mir-513b, hsa-mir-514b, hsa-mir-5187, hsa-mir-5188, hsa-mir-518b, hsa-mir-518f, hsa-mir-5192, hsa-mir-5194, hsa-mir-5197, hsa-mir-520b, hsa-mir-521-1, hsa-mir-522, hsa-mir-532, hsa-mir-539, hsa-mir-543, hsa-mir-544a, hsa-mir-544b, hsa-mir-545, hsa-mir-548a-3, hsa-mir-548aa-2, hsa-mir-548ab, hsa-mir-548ad, hsa-mir-548ag-1, hsa-mir-548ah, hsa-mir-548al,
hsa-mir-548an, hsa-mir-548ap, hsa-mir-548aq, hsa-mir-548ar, hsa-mir-548at, hsa-mir-548au, hsa-mir-548av, hsa-mir-548aw, hsa-mir-548ax, hsa-mir-548b, hsa-mir-548bb, hsa-mir-548c, hsa-mir-548d-1, hsa-mir-548d-2, hsa-mir-548e, hsa-mir-548f-1, hsa-mir-548f-3, hsa-mir-548f-5, hsa-mir-548h-2, hsa-mir-548h-5, hsa-mir-548j, hsa-mir-548k, hsa-mir-548l, hsa-mir-548n, hsa-mir-548o-2,
hsa-mir-548p, hsa-mir-548s, hsa-mir-548t, hsa-mir-548u, hsa-mir-548v, hsa-mir-548w, hsa-mir-548y, hsa-mir-548z, hsa-mir-549a, hsa-mir-550a-1, hsa-mir-550a-2, hsa-mir-550b-1, hsa-mir-551b, hsa-mir-552, hsa-mir-553, hsa-mir-554, hsa-mir-555, hsa-mir-5571, hsa-mir-558, hsa-mir-5580, hsa-mir-5581, hsa-mir-5582, hsa-mir-5584, hsa-mir-5585, hsa-mir-5586,
hsa-mir-559, hsa-mir-5590, hsa-mir-5591, hsa-mir-561, hsa-mir-562, hsa-mir-563, hsa-mir-564, hsa-mir-567, hsa-mir-568, hsa-mir-5681a, hsa-mir-5681b, hsa-mir-5682, hsa-mir-5684, hsa-mir-5685, hsa-mir-5688, hsa-mir-5689, hsa-mir-569, hsa-mir-5690, hsa-mir-5691, hsa-mir-5692b, hsa-mir-5692c-1, hsa-mir-5692c-2, hsa-mir-5694, hsa-mir-5695, hsa-mir-5696,
hsa-mir-5697, hsa-mir-5698, hsa-mir-5699, hsa-mir-570, hsa-mir-5700, hsa-mir-5702, hsa-mir-5703, hsa-mir-5704, hsa-mir-5705, hsa-mir-5706, hsa-mir-5707, hsa-mir-5708, hsa-mir-571, hsa-mir-572, hsa-mir-575, hsa-mir-576, hsa-mir-577, hsa-mir-578, hsa-mir-5787, hsa-mir-580, hsa-mir-581, hsa-mir-582, hsa-mir-583, hsa-mir-585, hsa-mir-586,
hsa-mir-587, hsa-mir-588, hsa-mir-589, hsa-mir-590, hsa-mir-591, hsa-mir-592, hsa-mir-593, hsa-mir-595, hsa-mir-596, hsa-mir-597, hsa-mir-601, hsa-mir-603, hsa-mir-604, hsa-mir-606, hsa-mir-6068, hsa-mir-6070, hsa-mir-6072, hsa-mir-6073, hsa-mir-6074, hsa-mir-6075, hsa-mir-6076, hsa-mir-6077, hsa-mir-6079, hsa-mir-608, hsa-mir-6081,
hsa-mir-6084, hsa-mir-609, hsa-mir-612, hsa-mir-6124, hsa-mir-6125, hsa-mir-6127, hsa-mir-6129, hsa-mir-613, hsa-mir-6132, hsa-mir-6133, hsa-mir-614, hsa-mir-615, hsa-mir-616, hsa-mir-6165, hsa-mir-617, hsa-mir-618, hsa-mir-620, hsa-mir-621, hsa-mir-623, hsa-mir-624, hsa-mir-625, hsa-mir-626, hsa-mir-627, hsa-mir-628, hsa-mir-629,
hsa-mir-630, hsa-mir-632, hsa-mir-633, hsa-mir-634, hsa-mir-635, hsa-mir-636, hsa-mir-638, hsa-mir-639, hsa-mir-640, hsa-mir-641, hsa-mir-643, hsa-mir-644a, hsa-mir-645, hsa-mir-646, hsa-mir-647, hsa-mir-648, hsa-mir-6499, hsa-mir-6500, hsa-mir-6501, hsa-mir-6504, hsa-mir-6505, hsa-mir-6506, hsa-mir-6508, hsa-mir-6509, hsa-mir-6510,
hsa-mir-6511a-1, hsa-mir-6511b-1, hsa-mir-6512, hsa-mir-6513, hsa-mir-6514, hsa-mir-6515, hsa-mir-6516, hsa-mir-652, hsa-mir-6529, hsa-mir-653, hsa-mir-655, hsa-mir-658, hsa-mir-659, hsa-mir-660, hsa-mir-661, hsa-mir-663a, hsa-mir-664a, hsa-mir-664b, hsa-mir-668, hsa-mir-671, hsa-mir-6715a, hsa-mir-6715b, hsa-mir-6716, hsa-mir-6717, hsa-mir-6718,
hsa-mir-6719, hsa-mir-6721, hsa-mir-6726, hsa-mir-6728, hsa-mir-6729, hsa-mir-6730, hsa-mir-6732, hsa-mir-6734, hsa-mir-6735, hsa-mir-6736, hsa-mir-6737, hsa-mir-6738, hsa-mir-6739, hsa-mir-6740, hsa-mir-6741, hsa-mir-6743, hsa-mir-6744, hsa-mir-6745, hsa-mir-6746, hsa-mir-6747, hsa-mir-6748, hsa-mir-6749, hsa-mir-675, hsa-mir-6750, hsa-mir-6751,
hsa-mir-6752, hsa-mir-6753, hsa-mir-6754, hsa-mir-6755, hsa-mir-6756, hsa-mir-6757, hsa-mir-6759, hsa-mir-676, hsa-mir-6760, hsa-mir-6762, hsa-mir-6763, hsa-mir-6765, hsa-mir-6766, hsa-mir-6767, hsa-mir-6769a, hsa-mir-6769b, hsa-mir-6770-1, hsa-mir-6770-3, hsa-mir-6771, hsa-mir-6772, hsa-mir-6773, hsa-mir-6774, hsa-mir-6775, hsa-mir-6776, hsa-mir-6777,
hsa-mir-6778, hsa-mir-6779, hsa-mir-6780a, hsa-mir-6780b, hsa-mir-6781, hsa-mir-6782, hsa-mir-6783, hsa-mir-6784, hsa-mir-6785, hsa-mir-6787, hsa-mir-6789, hsa-mir-6791, hsa-mir-6793, hsa-mir-6794, hsa-mir-6796, hsa-mir-6797, hsa-mir-6798, hsa-mir-6799, hsa-mir-6800, hsa-mir-6801, hsa-mir-6802, hsa-mir-6803, hsa-mir-6804, hsa-mir-6805, hsa-mir-6806,
hsa-mir-6807, hsa-mir-6809, hsa-mir-6810, hsa-mir-6811, hsa-mir-6812, hsa-mir-6813, hsa-mir-6814, hsa-mir-6815, hsa-mir-6816, hsa-mir-6817, hsa-mir-6818, hsa-mir-6819, hsa-mir-6820, hsa-mir-6821, hsa-mir-6822, hsa-mir-6823, hsa-mir-6824, hsa-mir-6825, hsa-mir-6826, hsa-mir-6827, hsa-mir-6829, hsa-mir-6830, hsa-mir-6831, hsa-mir-6832, hsa-mir-6833,
hsa-mir-6834, hsa-mir-6836, hsa-mir-6837, hsa-mir-6838, hsa-mir-6839, hsa-mir-6841, hsa-mir-6842, hsa-mir-6843, hsa-mir-6844, hsa-mir-6845, hsa-mir-6846, hsa-mir-6847, hsa-mir-6848, hsa-mir-6849, hsa-mir-6850, hsa-mir-6851, hsa-mir-6852, hsa-mir-6853, hsa-mir-6854, hsa-mir-6855, hsa-mir-6856, hsa-mir-6857, hsa-mir-6859-1, hsa-mir-6859-3, hsa-mir-6860,
hsa-mir-6861, hsa-mir-6862-1, hsa-mir-6862-2, hsa-mir-6863, hsa-mir-6866, hsa-mir-6867, hsa-mir-6868, hsa-mir-6869, hsa-mir-6870, hsa-mir-6871, hsa-mir-6872, hsa-mir-6873, hsa-mir-6874, hsa-mir-6875, hsa-mir-6876, hsa-mir-6878, hsa-mir-6879, hsa-mir-6880, hsa-mir-6882, hsa-mir-6883, hsa-mir-6884, hsa-mir-6886, hsa-mir-6887, hsa-mir-6888, hsa-mir-6889,
hsa-mir-6890, hsa-mir-6891, hsa-mir-6894, hsa-mir-6895, hsa-mir-7-1, hsa-mir-7-3, hsa-mir-7106, hsa-mir-7107, hsa-mir-7109, hsa-mir-711, hsa-mir-7110, hsa-mir-7111, hsa-mir-7112, hsa-mir-7113, hsa-mir-7114, hsa-mir-7150, hsa-mir-7151, hsa-mir-7152, hsa-mir-7155, hsa-mir-7156, hsa-mir-7157, hsa-mir-7158, hsa-mir-7159, hsa-mir-7162, hsa-mir-7515,
hsa-mir-759, hsa-mir-760, hsa-mir-761, hsa-mir-762, hsa-mir-765, hsa-mir-766, hsa-mir-770, hsa-mir-7704, hsa-mir-7705, hsa-mir-7706, hsa-mir-7843, hsa-mir-7844, hsa-mir-7845, hsa-mir-7848, hsa-mir-7849, hsa-mir-7851, hsa-mir-7852, hsa-mir-7853, hsa-mir-7854, hsa-mir-7855, hsa-mir-7856, hsa-mir-7973-1, hsa-mir-7973-2, hsa-mir-7974, hsa-mir-7976,
hsa-mir-8053, hsa-mir-8055, hsa-mir-8057, hsa-mir-8059, hsa-mir-8063, hsa-mir-8064, hsa-mir-8066, hsa-mir-8067, hsa-mir-8068, hsa-mir-8070, hsa-mir-8072, hsa-mir-8073, hsa-mir-8074, hsa-mir-8077, hsa-mir-8079, hsa-mir-8080, hsa-mir-8081, hsa-mir-8082, hsa-mir-8085, hsa-mir-8086, hsa-mir-8087, hsa-mir-8089, hsa-mir-8485, hsa-mir-874, hsa-mir-877,
hsa-mir-885, hsa-mir-887, hsa-mir-889, hsa-mir-9-2, hsa-mir-9-3, hsa-mir-922, hsa-mir-924, hsa-mir-92a-1, hsa-mir-92a-2, hsa-mir-92b, hsa-mir-93, hsa-mir-933, hsa-mir-936, hsa-mir-937, hsa-mir-938, hsa-mir-939, hsa-mir-940, hsa-mir-941-1, hsa-mir-941-2, hsa-mir-941-3, hsa-mir-941-4, hsa-mir-941-5, hsa-mir-942, hsa-mir-943, hsa-mir-944,
hsa-mir-95, hsa-mir-9718, hsa-mir-9898, hsa-mir-9899, hsa-mir-9902-1, hsa-mir-9902-2, hsa-mir-9985, hsa-mir-9986, hsa-mir-99a
